RNA transport
Homo sapiens, miEAA, miRPathDB GO Biological process mature

microRNAs (29):
- hsa-let-7b-5p
- hsa-miR-1-3p
- hsa-miR-101-3p
- hsa-miR-1180-3p
- hsa-miR-125b-5p
- hsa-miR-149-5p
- hsa-miR-15b-5p
- hsa-miR-16-5p
- hsa-miR-186-5p
- hsa-miR-193b-3p
- hsa-miR-222-3p
- hsa-miR-27b-3p
- hsa-miR-30a-3p
- hsa-miR-34a-5p
- hsa-miR-376a-2-5p
- hsa-miR-423-3p
- hsa-miR-4444
- hsa-miR-4724-3p
- hsa-miR-484
- hsa-miR-517a-3p
- hsa-miR-517b-3p
- hsa-miR-517c-3p
- hsa-miR-548c-3p
- hsa-miR-5681a
- hsa-miR-615-3p
- hsa-miR-652-3p
- hsa-miR-668-3p
- hsa-miR-92a-3p
- hsa-miR-96-5p
